PRSS3
Homo sapiens, Harmonizome dataset Pathway Commons Protein-Protein Interactions

protease, serine, 3. This gene encodes a trypsinogen, which is a member of the trypsin family of serine proteases. This enzyme is expressed in the brain and pancreas and is resistant to common trypsin inhibitors. It is active on peptide linkages involving the carboxyl group of lysine or arginine. This gene is localized to the locus of T cell receptor beta variable orphans on chromosome 9. Four transcript variants encoding different isoforms have been described for this gene. [provided by RefSeq, Oct 2010] (NCBI Entrez Gene Database, 5646)

Link: http://www.ncbi.nlm.nih.gov/gene/5646
Set type: interacting protein
Association: protein-protein associations from low-throughput or high-throughput protein-protein interaction data
Measurement: association by data aggregation

Genes (162):
ADRA1B, AGA, AHSG, ALB, AMPD3, AP1M1, AP2A1, AP2A2, AP4E1, APOA1, APOA2, APOA4, APOC1, APOC2, APOC3, APOE, APP, ARHGEF5, ATM, C4A, CABLES1, CACNA1I, CACNA2D2, CAMTA1, CDC45,
CDCP1, CEP44, CFB, CFD, CFH, CHKB, CHMP4C, CKAP2, CLCA2, CLU, CNOT1, CRB1, CROT, CST3, CTR9, DCD, DDB1, DEFA5, DERL1, DGKG, DICER1, DMD, EGFR, ERRFI1, ETF1,
EXOC6, F2, F7, FGA, FN1, GABBR1, GARIN5B, GCN1, GDF10, GFAP, GJC2, GRAP2, GRB2, GSN, GTPBP3, HBA2, HDGF, HP, HPX, IGDCC4, IGHA1, IGHG1, IGKC, IGLC1, ITGA2,
ITGB5, ITIH1, JARID2, KCNMA1, KIAA0232, KLK3, KRT1, KRT10, KRT13, KRT14, KRT16, KRT5, KRT6A, KRT6B, KRT9, LAT, LDB3, MIA2, MTREX, MYH9, MYL4, MYLK3, NCOA3, NLRC4, NPHS1,
OBSL1, OR2T6, OR3A2, OR8D2, PALB2, PARD3, PCDH1, PCED1B, PDE4B, PDZRN4, PEG3, PF4V1, PHC3, PLA2G4F, PLAG1, PLG, PNMA1, PPBP, PRSS3P2, PTPN12, QTRT2, RANBP2, RANBP3, RESF1, RLF,
RYR2, SACS, SCAF1, SCN5A, SERPINA1, SERPIND1, SERPING1, SERTAD3, SETX, SGO2, SH3BP5, SHC1, SLA2, SLC1A5, SLC25A13, SLC9A8, SORBS3, SPAST, SPATA31A7, SPEF2, ST13, TBC1D19, TF, TFPI, TGM4,
THRAP3, TIAM1, TLN2, TRAPPC11, TSC22D1, TTN, TTPAL, TTR, UBC, UNC79, ZNF232, ZNF292
